Curated Gene Ontology annotations of one organism
Evidence codes: ISS sequence or structural similarity

cytoplasm (cellular component, GO:0005737)
- groEL2 (Chaperonin GroEL 2): located in, ISS

plasma membrane-derived thylakoid membrane (cellular component, GO:0031676)
- cpcA (C-phycocyanin alpha subunit): located in, ISS
- cpcC (Phycobilisome 32.1 kDa linker polypeptide, phycocyanin-associated, rod): located in, ISS
- cpcB (C-phycocyanin beta subunit): located in, ISS
- cpcG3 (Phycobilisome rod-core linker polypeptide CpcG3): located in, ISS

fructose-bisphosphate aldolase activity (molecular function, GO:0004332)
- P83155 (Fructose-bisphosphate aldolase): enables, ISS

Organism: Anabaena sp. L-31
